rRNA transcription (GO:0009303)
Saccharomyces cerevisiae, YeastEnrichr library GO Biological Process 2018

Set type: genes annotated to a Gene Ontology biological process

Genes (30):
- CSE4 (centromeric DNA-binding histone H3-like protein CSE4)
- HHT1 (histone H3)
- HHT2 (histone H3)
- MOT1 (DNA-binding ATPase)
- POL5 (DNA-directed DNA polymerase)
- PZF1 (Pzf1p)
- RNT1 (ribonuclease III)
- RPA12 (DNA-directed RNA polymerase I core subunit RPA12)
- RPA135 (DNA-directed RNA polymerase I core subunit RPA135)
- RPA14 (DNA-directed RNA polymerase I subunit RPA14)
- RPA190 (DNA-directed RNA polymerase I core subunit RPA190)
- RPA34 (DNA-directed RNA polymerase I subunit RPA34)
- RPA43 (DNA-directed RNA polymerase I subunit RPA43)
- RPA49 (DNA-directed RNA polymerase I subunit RPA49)
- RRN10 (Rrn10p)
- RRN11 (Rrn11p)
- RRN5 (Rrn5p)
- RRN6 (Rrn6p)
- RRN7 (Rrn7p)
- RRN9 (Rrn9p)
- RSC9 (Rsc9p)
- SPT15 (TATA-binding protein)
- TFC1 (transcription factor TFIIIC subunit TFC1)
- TFC3 (transcription factor TFIIIC subunit TFC3)
- TFC4 (transcription factor TFIIIC subunit TFC4)
- TFC6 (transcription factor TFIIIC subunit TFC6)
- TFC7 (transcription factor TFIIIC subunit TFC7)
- TFC8 (transcription factor TFIIIC subunit TFC8)
- TOR1 (phosphatidylinositol kinase-related protein kinase TOR1)
- UAF30 (Uaf30p)
